Gene list: Unidirectional Circling MP:0001396
Species: Mus musculus
Database: Enrichr library MGI Mammalian Phenotype Level 4 2024
Set type: genes associated with a phenotype
Resource: http://www.informatics.jax.org/

Genes (9):
- Drd2 (dopamine receptor D2)
- Chn1 (chimerin 1)
- Kcne1 (potassium voltage-gated channel, Isk-related subfamily, member 1)
- Btbd9 (BTB domain containing 9)
- FTL
- Slc12a2 (solute carrier family 12, member 2)
- Tshr (thyroid stimulating hormone receptor)
- Gnao1 (guanine nucleotide binding protein, alpha O)
- Kcnma1 (potassium large conductance calcium-activated channel, subfamily M, alpha member 1)
